# BMS345541

Organism: Homo sapiens
Source: DSigDB
Evidence: kinase inhibitor profiling, LINCS panel

Targets (10):
- CDK11A (cyclin dependent kinase 11A): 1.0% of control activity at 10uM
- MAPK7 (mitogen-activated protein kinase 7): 0.7% of control activity at 10uM
- RPS6KA4 (ribosomal protein S6 kinase A4): 15.0% of control activity at 10uM
- CDK13 (cyclin dependent kinase 13): 4.7% of control activity at 10uM
- CDK7 (cyclin dependent kinase 7): 6.3% of control activity at 10uM
- MYLK4 (myosin light chain kinase family member 4): 8.8% of control activity at 10uM
- CDK11B (cyclin dependent kinase 11B): 1.0% of control activity at 10uM
- DYRK2 (dual specificity tyrosine phosphorylation regulated kinase 2): 8.8% of control activity at 10uM
- IKBKB (inhibitor of nuclear factor kappa B kinase subunit beta): 0.6% of control activity at 10uM
- TYK2 (tyrosine kinase 2): 15.0% of control activity at 10uM
